POLR2F
Homo sapiens, Harmonizome dataset Pathway Commons Protein-Protein Interactions

polymerase (RNA) II (DNA directed) polypeptide F. This gene encodes the sixth largest subunit of RNA polymerase II, the polymerase responsible for synthesizing messenger RNA in eukaryotes. In yeast, this polymerase subunit, in combination with at least two other subunits, forms a structure that stabilizes the transcribing polymerase on the DNA template. Alternative splicing results in multiple transcript variants. [provided by RefSeq, Jul 2014] (NCBI Entrez Gene Database, 5435)

Link: http://www.ncbi.nlm.nih.gov/gene/5435
Set type: interacting protein
Association: protein-protein associations from low-throughput or high-throughput protein-protein interaction data
Measurement: association by data aggregation

Genes (180):
MED14, PRPF19, APP, HAUS7, CCT3, ZCCHC10, MED1, MED24, NONO, TAF7, MED28, CDK7, CCT4, DDX52, ANAPC2, POLR2G, NRF1, MED12, EAF1, EEF1A1, ERCC8, POLR2I, RANGAP1, TAF4B, ERCC2,
TCEA1, TRMT112, MED21, DDX39B, MED4, TMLHE, POLR2J, MED22, AHCTF1, XAB2, UBR5, HNRNPM, GTF2H1, ANAPC1, NFIC, LMNA, DNALI1, HSPA9, CCNT1, GTF2H3, MED20, CDK8, TAF6, MED6, MED7,
CCAR1, CDC23, NFIX, SMC4, POLR2D, NUMA1, LUC7L3, POLR3D, DDX31, TMPO, TAF10, NFIB, MED13L, TAF4, POLR2L, AFF1, NOLC1, NOC4L, TAF5, MYBBP1A, MED27, MED26, MED8, UBB, NUCLEOLIN,
AFF4, PPIG, HCFC1, SNRPD1, GTF2H4, RECQL5, DNAJA1, EXOC4, ERCC6, ANAPC5, MNAT1, NOP56, ERCC5, EAF2, DDX3X, ELL, NPM1, MSH6, RUVBL1, AIFM1, GCN1, EIF4A1, DDB1, MED18, MED29,
POLR2K, TARDBP, TAF1, CDK19, MED23, MED16, DICER1, HSPD1, GPN3, UBC, CCNH, CCNC, RNPS1, DIMT1, ACIN1, GTF2H2, KPNA4, SSB, SMN2, UBTF, BRCA1, TAF15, MED10, HSPA1L, MED15,
HDAC6, PNN, DCD, POLR2A, DNM2, ERCC3, CMSS1, SRSF3, MED9, POLR2E, U2SURP, POLR2H, POLR2B, ELL2, PRP4K, NOL8, RBM39, MED30, PTBP1, DDX21, MED19, FBL, ZBTB9, RPAP2, NOP58,
KANSL3, TTN, DDX50, MED11, PAF1, CHD9, BAG2, POLR2C, MED13, IPO4, CDK9, ERCC1, KPNA2, ERCC4, P4HB, NFIA, RSL1D1, ZNF281, TAF2, MED17, HTATSF1, TCOF1, DDX20, MED31, NELFE,
SUPT5H, P3H1, CCNT2, MED25, METTL3
